PMC2749695__F5
Homo sapiens, Harmonizome dataset PFOCR Pathway Figure Associations 2023

Guanylyl cyclase C in colorectal cancer: susceptibility gene and potential therapeutic target (Pathway Figure Optical Character Recognition, )

Study: PMC2749695
Link: https://pfocr.wikipathways.org/figures/PMC2749695__F5.html
Set type: pathway

Genes (11):
BAD, CFTR, MDM2, MMP9, MTOR, MYC, PGC, RBL2, RHEB, TSC2, VASP
